Organism: Homo sapiens
Source: Harmonizome dataset GO Biological Process Annotations 2015
Set type: biological process

Genes (45):
- ADAMTS18 (ADAM metallopeptidase with thrombospondin type 1 motif 18)
- ALOX12 (arachidonate 12-lipoxygenase, 12S type)
- ANXA2 (annexin A2)
- ANXA5 (annexin A5)
- APOE (apolipoprotein E)
- APOH (apolipoprotein H)
- C1QTNF1 (C1q and TNF related 1)
- CD34 (CD34 molecule)
- CPB2 (carboxypeptidase B2)
- CYP4F12 (cytochrome P450 family 4 subfamily F member 12)
- CYP4F2 (cytochrome P450 family 4 subfamily F member 2)
- EDN1 (endothelin 1)
- F11 (coagulation factor XI)
- F12 (coagulation factor XII)
- F2 (coagulation factor II, thrombin)
- GP1BA (glycoprotein Ib platelet subunit alpha)
- GP5 (glycoprotein V platelet)
- HRG (histidine rich glycoprotein)
- HS3ST5 (heparan sulfate-glucosamine 3-sulfotransferase 5)
- KLKB1 (kallikrein B1)
- KNG1 (kininogen 1)
- KRT1 (keratin 1)
- NOS3 (nitric oxide synthase 3)
- PDGFA (platelet derived growth factor subunit A)
- PDGFB (platelet derived growth factor subunit B)
- PDGFRA (platelet derived growth factor receptor alpha)
- PLAT (plasminogen activator, tissue type)
- PLAU (plasminogen activator, urokinase)
- PLAUR (plasminogen activator, urokinase receptor)
- PLG (plasminogen)
- PRKCD (protein kinase C delta)
- PRKG1 (protein kinase cGMP-dependent 1)
- PROC (protein C, inactivator of coagulation factors Va and VIIIa)
- PROCR (protein C receptor)
- PROS1 (protein S)
- SERPINB2 (serpin family B member 2)
- SERPINE1 (serpin family E member 1)
- SERPINE2 (serpin family E member 2)
- SERPINF2 (serpin family F member 2)
- SERPING1 (serpin family G member 1)
- THBD (thrombomodulin)
- TMPRSS6 (transmembrane serine protease 6)
- TSPAN8 (tetraspanin 8)
- UBASH3B (ubiquitin associated and SH3 domain containing B)
- VTN (vitronectin)

Gene list: negative regulation of coagulation
Any process that stops, prevents, or reduces the frequency, rate or extent of coagulation. (Gene Ontology, GO_0050819)
Link: http://amigo.geneontology.org/amigo/term/GO:0050819
